Organism: Mus musculus
Source: Alliance of Genome Resources curated wild-type expression (part 2 of 4)
Aspect: anatomical structure
Further genes annotated only to more specific terms: 1019

Genes expressed here, continued:
- Fgf10: (TS22, RNA in situ) PMID:16123981; (TS22, RNA in situ) PMID:14681479
- Hs3st2 (heparan sulfate (glucosamine) 3-O-sulfotransferase 2): (TS22, RNA in situ) PMID:14681479
- Mmp15: (TS22, RNA in situ) PMID:14681479
- Shroom1: (TS22, RNA in situ) PMID:14681479
- Tenm3: (TS22, RNA in situ) PMID:14681479
- C1galt1: (TS22, RNA in situ) PMID:14681479
- Slc27a3: (TS22, RNA in situ) PMID:14681479
- Ulk2: (TS22, RNA in situ) PMID:14681479
- E2f3: (TS22, RNA in situ) PMID:14681479
- E2f4: (TS22, RNA in situ) PMID:14681479
- Adgre1: (TS21, immunohistochemistry) PMID:33575260
- Smc4: (TS22, RNA in situ) PMID:14681479
- Gpld1: (TS22, RNA in situ) PMID:14681479
- Ifit2: (TS22, RNA in situ) PMID:14681479
- Pink1: (TS22, RNA in situ) PMID:14681479
- Nkain4: (TS22, RNA in situ) PMID:14681479
- Aff4: (TS22, RNA in situ) PMID:14681479
- Uqcrh: (TS22, RNA in situ) PMID:14681479
- Ptprt (protein tyrosine phosphatase receptor type T): (TS22, RNA in situ) PMID:14681479; (TS22, RNA in situ) PMID:17953485
- Ncdn: (TS20, knock-in reporter) PMID:14559245; (TS23, knock-in reporter) PMID:14559245; 1 more
- Ntsr1: (TS28, RT-PCR)
- Trim25: (TS22, RNA in situ) PMID:14681479
- Prmt2: (TS22, RNA in situ) PMID:14681479
- Pik3ca: (TS22, RNA in situ) PMID:14681479
- Slc15a2: (TS23, RNA in situ) PMID:21267068; (TS22, RNA in situ) PMID:14681479
- Tm7sf3: (TS22, RNA in situ) PMID:14681479
- Fzd10: (TS28, RT-PCR); (TS22, RNA in situ) PMID:14681479
- Ptpro (protein tyrosine phosphatase receptor type O): (TS28, RT-PCR)
- Smpd1: (TS22, RNA in situ) PMID:14681479
- Prpf40a: (TS22, RNA in situ) PMID:14681479
- Mapk8ip2: (TS22, RNA in situ) PMID:14681479
- Glb1 (galactosidase, beta 1): (TS22, RNA in situ) PMID:14681479
- Tcf7l1: (TS22, RNA in situ) PMID:14681479
- Met: (TS21, immunohistochemistry) PMID:23548689
- Esco2: (TS22, RNA in situ) PMID:14681479
- Sall1: (TS23, RNA in situ) PMID:21267068
- Tm7sf2: (TS22, RNA in situ) PMID:14681479
- Ptbp1: (TS20, knock-in reporter) PMID:21423341; (TS24, knock-in reporter) PMID:21423341
- Nhs: (TS27, knock-in reporter) PMID:14564667
- Fzd6: (TS22, RNA in situ) PMID:14681479
- Hgd: (TS22, RNA in situ) PMID:14681479
- Abat: (TS22, RNA in situ) PMID:14681479
- Scn9a (sodium channel, voltage-gated, type IX, alpha): (TS28, RT-PCR)
- Ccn1: (TS22, RNA in situ) PMID:14681479
- Ilf3: (TS21, RNA in situ) PMID:11804788
- Map2: (TS22, immunohistochemistry) PMID:22101279; (TS26, immunohistochemistry) PMID:22101279
- Negr1 (neuronal growth regulator 1): (TS22, RNA in situ) PMID:14681479
- Lztr1: (TS22, RNA in situ) PMID:14681479
- Penk: (TS22, RNA in situ) PMID:14681479
- Cacna1c: (TS28, RT-PCR)
- Kpna4: (TS22, RNA in situ) PMID:14681479
- Atp6v1a: (TS22, RNA in situ) PMID:14681479
- Cdh2: (TS22, RNA in situ) PMID:14681479; (TS22, RNA in situ) PMID:9367432
- Uros: (TS22, RNA in situ) PMID:14681479
- Lap3: (TS22, RNA in situ) PMID:14681479
- Nudc: (TS22, RNA in situ) PMID:14681479
- Pygl: (TS22, RNA in situ) PMID:14681479
- Lta4h: (TS22, RNA in situ) PMID:14681479
- Fam124b: (TS20, immunohistochemistry) PMID:23285124
- Apcdd1: (TS21, RNA in situ) PMID:15465500
- Cry2: (TS22, RNA in situ) PMID:14681479
- Mgat5: (TS22, RNA in situ) PMID:14681479
- Lmx1b: (TS21, immunohistochemistry) PMID:14627719; (TS22, RNA in situ) PMID:14681479; 1 more
- Htt: (TS20, RNA in situ) PMID:8528205
- Tars3: (TS22, RNA in situ) PMID:14681479
- Oprk1 (opioid receptor, kappa 1): (TS26, RNA in situ) PMID:9502813
- Slc3a2: (TS20, knock-in reporter) PMID:21711689
- Mthfsl: (TS22, RNA in situ) PMID:14681479
- Uchl1: (TS28, RT-PCR); (TS22, RNA in situ) PMID:14681479
- Kmt2e (lysine (K)-specific methyltransferase 2E): (TS22, RNA in situ) PMID:14681479
- Tenm1: (TS22, RNA in situ) PMID:14681479
- Neurl1b: (TS28, RT-PCR) PMID:19723503; (TS21, RNA in situ) PMID:19723503
- Pld3: (TS22, RNA in situ) PMID:14681479
- Neo1: (TS22, RNA in situ) PMID:14681479; (TS22, immunohistochemistry) PMID:17604699
- Hoxc6: (TS20, RNA in situ) PMID:7918106
- Syt13: (TS22, RNA in situ) PMID:14681479
- Cars1 (cysteinyl-tRNA synthetase 1): (TS22, RNA in situ) PMID:14681479
- Akr1a1: (TS22, RNA in situ) PMID:14681479
- Ndrg2: (TS22, RNA in situ) PMID:14681479; (TS28, immunohistochemistry) PMID:16520977
- Prrx2 (paired related homeobox 2): (TS22, RNA in situ) PMID:14681479
- Cnot6: (TS22, RNA in situ) PMID:14681479; (TS28, western) PMID:21741365
- Slc30a1: (TS22, RNA in situ) PMID:14681479
- Hmox1: (TS20, immunohistochemistry) PMID:37480265
- Nexmif: (TS21, RNA in situ) PMID:19524067
- Entpd3: (TS22, RNA in situ) PMID:14681479
- Cask: (TS22, RNA in situ) PMID:14681479
- Slitrk6: (TS21, RNA in situ) PMID:14643680
- Cbfb: (TS22, RNA in situ) PMID:14681479; (TS28, RT-PCR) PMID:19121369
- Mtpn: (TS22, RNA in situ) PMID:14681479
- Efnb3: (TS22, RNA in situ) PMID:14681479; (TS22, RNA in situ) PMID:17953485; 1 more
- Chst2: (TS22, RNA in situ) PMID:14681479
- Pde10a: (TS22, RNA in situ) PMID:14681479
- Nt5c3 (5'-nucleotidase, cytosolic III): (TS22, RNA in situ) PMID:14681479
- Fgf9 (fibroblast growth factor 9): (TS22, RNA in situ) PMID:14681479
- Aldh6a1: (TS22, RNA in situ) PMID:14681479
- Synpr (synaptoporin): (TS23, RNA in situ) PMID:21267068
- Esrra: (TS23, RNA in situ) PMID:9256346; (TS21, RNA in situ) PMID:9256346
- Map2k4: (TS22, RNA in situ) PMID:14681479; (TS21, RNA in situ) PMID:10095085
- Arhgap11a: (TS22, RNA in situ) PMID:14681479
- Syt11: (TS22, RNA in situ) PMID:14681479
- Atp2b1: (TS22, RNA in situ) PMID:14681479
- Enc1: (TS22, RNA in situ) PMID:14681479
- Ldb3: (TS22, RNA in situ) PMID:14681479
- Sstr1: (TS28, RT-PCR)
- Pou3f1: (TS22, RNA in situ) PMID:14681479
- Acat2: (TS22, RNA in situ) PMID:14681479
- Tecr (trans-2,3-enoyl-CoA reductase): (TS22, RNA in situ) PMID:14681479
- Gins1: (TS22, RNA in situ) PMID:14681479
- Cux1: (TS22, RNA in situ) PMID:14681479
- Unc119b: (TS23, RNA in situ) PMID:21267068
- B4galnt1: (TS22, RNA in situ) PMID:14681479
- Cox4i1: (TS22, RNA in situ) PMID:14681479
- Mapkbp1: (TS22, RNA in situ) PMID:14681479
- Adcy9: (TS28, RNA in situ) PMID:16615126; (TS22, RNA in situ) PMID:14681479
- Ephb6: (TS22, RNA in situ) PMID:14681479
- Asah1 (N-acylsphingosine amidohydrolase 1): (TS22, RNA in situ) PMID:14681479
- Dbh: (TS27, RNA in situ) PMID:9374403; (TS22, RNA in situ) PMID:14681479
- Prickle2: (TS28, RT-PCR) PMID:17868671
- Mdh1: (TS22, RNA in situ) PMID:14681479
- Sst: (TS22, RNA in situ) PMID:17953485; (TS22, RNA in situ) PMID:14681479; 2 more
- Wars2: (TS22, RNA in situ) PMID:14681479
- Trp53bp2: (TS22, RNA in situ) PMID:14681479
- Tbk1: (TS22, RNA in situ) PMID:14681479
- Prox1: (TS20, RNA in situ) PMID:7908825; (TS24, immunohistochemistry) PMID:17117441; 3 more
- Nrg1: (TS23, RNA in situ) PMID:9342050; (TS20, RNA in situ) PMID:9342050; 1 more
- Fdps: (TS22, RNA in situ) PMID:14681479
- Plagl1: (TS24, RNA in situ) PMID:11578877; (TS22, RNA in situ) PMID:11578877; 2 more
- Asb4: (TS22, RNA in situ) PMID:14681479
- Cnot10: (TS28, western) PMID:21741365
- Inpp4b: (TS22, RNA in situ) PMID:14681479
- Pde4a: (TS22, RNA in situ) PMID:14681479
- Man1a: (TS22, RNA in situ) PMID:14681479
- Wnt3a: (TS20, RNA in situ) PMID:2001840
- Mdh2: (TS22, RNA in situ) PMID:17626619; (TS22, RNA in situ) PMID:14681479
- Sox1: (TS22, RNA in situ) PMID:14681479
- Scaf4: (TS22, RNA in situ) PMID:14681479
- Mthfd2: (TS22, RNA in situ) PMID:14681479
- Slc22a3: (TS23, RNA in situ) PMID:21267068
- Ece2: (TS23, RNA in situ) PMID:21267068
- Chst15: (TS22, RNA in situ) PMID:14681479
- Esr1: (TS22, RNA in situ) PMID:14681479
- Cdh13: (TS22, RNA in situ) PMID:17953485; (TS22, RNA in situ) PMID:14681479
- Tph2 (tryptophan hydroxylase 2): (TS22, RNA in situ) PMID:14681479
- Fxn: (TS22, RNA in situ) PMID:9241270; (TS24, RNA in situ) PMID:9331900; 1 more
- Lhx1: (TS22, RNA in situ) PMID:14681479; (TS22, RNA in situ) PMID:17953485; 1 more
- Qki: (TS28, RNA in situ) PMID:8589716
- Tacr3: (TS22, RNA in situ) PMID:14681479
- AU021063 (expressed sequence AU021063): (TS23, RNA in situ) PMID:21267068
- Amer1: (TS21, RNA in situ) PMID:20503382; (TS22, RNA in situ) PMID:20503382; 1 more
- Slc13a1: (TS22, RNA in situ) PMID:14681479
- Dicer1: (TS22, RNA in situ) PMID:14681479
- Trpv2: (TS23, RNA in situ) PMID:21267068
- Rdh13: (TS22, RNA in situ) PMID:14681479
- Inpp5a: (TS22, RNA in situ) PMID:14681479
- Gcnt2: (TS22, RNA in situ) PMID:14681479
- Pcdh9: (TS22, RNA in situ) PMID:14681479
- Galnt13: (TS22, RNA in situ) PMID:14681479
- Hkdc1: (TS22, RNA in situ) PMID:14681479
- Lats2: (TS28, RT-PCR)
- Acsl4: (TS22, RNA in situ) PMID:14681479
- Neurod6: (TS22, RNA in situ) PMID:17953485; (TS22, RNA in situ) PMID:14681479
- Ahcyl2: (TS22, RNA in situ) PMID:14681479
- G3bp1: (TS22, RNA in situ) PMID:14681479
- Foxe3: (TS22, RNA in situ) PMID:14681479
- Gaa: (TS22, RNA in situ) PMID:14681479
- Bdh1: (TS22, RNA in situ) PMID:14681479
- Ippk: (TS22, RNA in situ) PMID:14681479
- Map3k2: (TS22, RNA in situ) PMID:14681479
- Cited2: (TS22, RNA in situ) PMID:14681479
- Bdnf: (TS22, RNA in situ) PMID:17953485; (TS22, RNA in situ) PMID:14681479
- Wnt5a: (TS22, RNA in situ) PMID:14681479
- Chrm3: (TS22, RNA in situ) PMID:14681479
- Prkd3: (TS22, RNA in situ) PMID:14681479; (TS22, immunohistochemistry) PMID:18439271
- Birc5: (TS22, RNA in situ) PMID:14681479
- Irx1: (TS22, RNA in situ) PMID:14681479
- Mobp: (TS28, RNA in situ) PMID:9272636
- St8sia2: (TS27, northern) PMID:9231707
- Kifc1: (TS22, RNA in situ) PMID:14681479
- Tfap2a: (TS21, RNA in situ) PMID:7555706
- Mmp16: (TS28, RT-PCR)
- Ccna2: (TS22, RNA in situ) PMID:14681479
- Pofut2: (TS22, RNA in situ) PMID:14681479
- Cnih3: (TS22, RNA in situ) PMID:14681479
- Pdcd10: (TS22, RNA in situ) PMID:16455310; (TS28, RNA in situ) PMID:16455310
- Slc9a6: (TS23, RNA in situ) PMID:21267068; (TS28, RT-PCR)
- Pou4f2: (TS28, RNase protection) PMID:7904822
- Echdc2 (enoyl Coenzyme A hydratase domain containing 2): (TS22, RNA in situ) PMID:14681479
- Ddc: (TS22, RNA in situ) PMID:14681479
- Fgfr4: (TS22, RNA in situ) PMID:14681479; (TS22, RNA in situ) PMID:16123981
- Bace2: (TS22, RNA in situ) PMID:14681479
- Nrcam: (TS20, RNA in situ) PMID:12182881; (TS22, RNA in situ) PMID:14681479
- Cnr1: (TS22, RNA in situ) PMID:14681479
- Neurod4 (neurogenic differentiation 4): (TS22, RNA in situ) PMID:14681479; (TS22, RNA in situ) PMID:17953485
- Trib2: (TS22, RNA in situ) PMID:14681479
- Dab1: (TS22, RNA in situ) PMID:14681479
- Pla2g7: (TS22, RNA in situ) PMID:14681479
- Slc36a1: (TS23, RNA in situ) PMID:21267068
- Cnot8: (TS28, western) PMID:21741365
- Rpp14: (TS22, RNA in situ) PMID:14681479
- Idh3g: (TS22, RNA in situ) PMID:14681479; (TS22, RNA in situ) PMID:17626619
- Ankk1: (TS28, immunohistochemistry) PMID:19853839; (TS22, immunohistochemistry) PMID:19853839
- Pkd2l1: (TS23, RNA in situ) PMID:21267068
- Fabp7: (TS21, RNA in situ) PMID:7956838
- Pcdha: (TS22, RNA in situ) PMID:14681479
- Srgap3: (TS22, RNA in situ) PMID:14681479
- Dll1: (TS22, RNA in situ) PMID:14681479
- Eno2: (TS22, RNA in situ) PMID:14681479; (TS22, RNA in situ) PMID:17626619
- Usp22: (TS20, RNA in situ) PMID:16378762; (TS23, RNA in situ) PMID:21267068
- Slc6a17: (TS23, RNA in situ) PMID:21267068; (TS22, RNA in situ) PMID:14681479
- Aco1 (aconitase 1): (TS22, RNA in situ) PMID:14681479; (TS22, RNA in situ) PMID:17626619
- Gstp2: (TS22, RNA in situ) PMID:14681479
- Mef2c: (TS22, RNA in situ) PMID:14681479
- Ogdh: (TS22, RNA in situ) PMID:17626619; (TS22, RNA in situ) PMID:14681479
- Gtf3c2: (TS22, RNA in situ) PMID:14681479
- Pla2g2f: (TS22, RNA in situ) PMID:14681479
- Nefm: (TS20, immunohistochemistry) PMID:9874198
- Pcbp3: (TS22, RNA in situ) PMID:14681479
- Id3: (TS21, RNA in situ) PMID:7655079
- Atp5mc3: (TS22, RNA in situ) PMID:14681479
- Man2b1: (TS22, RNA in situ) PMID:14681479
- Cadps2: (TS28, immunohistochemistry) PMID:16506193
- Dlk2: (TS24, immunohistochemistry) PMID:30888503
- Sik1: (TS22, RNA in situ) PMID:14681479
- Krit1 (KRIT1, ankyrin repeat containing): (TS28, RNA in situ) PMID:16455310; (TS22, RNA in situ) PMID:16455310
- Adcy6: (TS28, RNA in situ) PMID:16615126; (TS22, RNA in situ) PMID:14681479
- Slc6a4: (TS22, RNA in situ) PMID:14681479; (TS28, RT-PCR) PMID:17408864; 1 more
- Fam89b: (TS24, RNA in situ) PMID:10512749
- Polr1b: (TS22, RNA in situ) PMID:14681479
- Map1lc3a: (TS21, RNA in situ) PMID:18069693
- Fzd2: (TS22, RNA in situ) PMID:17953485; (TS22, RNA in situ) PMID:14681479
- Gpt2: (TS22, RNA in situ) PMID:14681479
- Ilf2: (TS21, RNA in situ) PMID:11804788
- Sema3a: (TS22, RNA in situ) PMID:14681479
- Rfx7: (TS22, RNA in situ) PMID:14681479
- Wnt9b: (TS22, RNA in situ) PMID:14681479
- Pde4b: (TS22, RNA in situ) PMID:14681479
- Sox2: (TS22, RNA in situ) PMID:14681479
- Ngfr: (TS22, RNA in situ) PMID:14681479
- Slc4a3 (solute carrier family 4 (anion exchanger), member 3): (TS22, RNA in situ) PMID:14681479; (TS23, RNA in situ) PMID:21267068
- Gstp1: (TS22, RNA in situ) PMID:14681479
- Cyp4f13: (TS22, RNA in situ) PMID:14681479
- Dpf1: (TS23, RNA in situ) PMID:21267068; (TS22, RNA in situ) PMID:14681479
- Zik1: (TS23, RNA in situ) PMID:21267068
- Nrp2: (TS23, RNA in situ) PMID:20006658; (TS26, RNA in situ) PMID:20006658; 2 more
- Pisd: (TS22, RNA in situ) PMID:14681479
- Celsr2: (TS28, RT-PCR)
- Plcz1: (TS22, RNA in situ) PMID:14681479
- Abt1: (TS22, RNA in situ) PMID:14681479
- Satb1: (TS22, RNA in situ) PMID:14681479
- Slc39a3 (solute carrier family 39 (zinc transporter), member 3): (TS22, RNA in situ) PMID:14681479; (TS23, RNA in situ) PMID:21267068
- Pmel: (TS22, RNA in situ) PMID:14681479
- Adgre5: (TS28, RT-PCR)
- Gfap: (TS27, immunohistochemistry) PMID:20667107; (TS22, RNA in situ) PMID:14681479; 3 more
- Slc16a1: (TS22, RNA in situ) PMID:14681479
- Fhl1: (TS22, RNA in situ) PMID:14681479
- Hsd3b6: (TS22, RNA in situ) PMID:14681479
- Cbfa2t2: (TS22, RNA in situ) PMID:14681479
- Cxcl12: (TS22, RNA in situ) PMID:14681479
- E2f6: (TS22, RNA in situ) PMID:14681479
- Pgk1: (TS22, RNA in situ) PMID:17626619; (TS22, RNA in situ) PMID:14681479
- Ahi1: (TS28, immunohistochemistry) PMID:18785627
- Slc5a7: (TS23, RNA in situ) PMID:21267068
- Atp6v1g1: (TS22, RNA in situ) PMID:14681479
- Ppp2ca: (TS22, RNA in situ) PMID:14681479
- Slc2a3: (TS21, RNA in situ) PMID:10965149; (TS23, RNA in situ) PMID:21267068
- Ldha: (TS22, RNA in situ) PMID:14681479
- Mboat7: (TS22, RNA in situ) PMID:14681479
- Neto2: (TS23, RNA in situ) PMID:15464227
- Mki67 (antigen identified by monoclonal antibody Ki 67): (TS22, RNA in situ) PMID:14681479
- Ndufa6: (TS22, RNA in situ) PMID:14681479
- Actc1: (TS22, RNA in situ) PMID:14681479
- Tsc22d4: (TS28, RT-PCR) PMID:15895388; (TS28, RNA in situ) PMID:15895388
- Synm: (TS27, immunohistochemistry) PMID:16817202; (TS21, immunohistochemistry) PMID:16817202; 2 more
- Bcl7a: (TS23, RNA in situ) PMID:21267068
- Eva1c: (TS22, RNA in situ) PMID:14681479
- Mecp2: (TS21, immunohistochemistry) PMID:11809720; (TS25, immunohistochemistry) PMID:11809720; 9 more
- Slc16a14: (TS23, RNA in situ) PMID:21267068; (TS22, RNA in situ) PMID:14681479
- Dusp16: (TS22, RNA in situ) PMID:14681479
- Pcyox1: (TS22, RNA in situ) PMID:14681479
- Gcnt1: (TS22, RNA in situ) PMID:14681479
- Dlx5 (distal-less homeobox 5): (TS22, RNA in situ) PMID:14681479
- Hnf4a (hepatic nuclear factor 4, alpha): (TS22, RNA in situ) PMID:14681479
- Ppcdc: (TS22, RNA in situ) PMID:14681479
- Trim9: (TS28, western) PMID:20085810; (TS22, RNA in situ) PMID:17953485; 3 more
- Pgrmc1: (TS22, RNA in situ) PMID:14681479
- Vim: (TS22, RNA in situ) PMID:14681479
- Dars1: (TS22, RNA in situ) PMID:14681479
- Ezr: (TS22, RNA in situ) PMID:14681479
- Acox1: (TS22, RNA in situ) PMID:14681479
- Ptprm: (TS22, RNA in situ) PMID:9510027; (TS22, RNA in situ) PMID:14681479
- Prkn: (TS22, RNA in situ) PMID:17953485; (TS22, RNA in situ) PMID:14681479; 1 more
- Trappc10: (TS22, RNA in situ) PMID:14681479
- Gpi1: (TS22, RNA in situ) PMID:14681479; (TS22, RNA in situ) PMID:17626619
- Ca15: (TS22, RNA in situ) PMID:14681479
- Pdha1: (TS22, RNA in situ) PMID:14681479
- Slc4a10: (TS23, RNA in situ) PMID:21267068; (TS22, RNA in situ) PMID:14681479
- Wnt4 (WNT family member 4): (TS22, RNA in situ) PMID:14681479
- Gabre: (TS22, RNA in situ) PMID:14681479
- Syt2 (synaptotagmin II): (TS22, RNA in situ) PMID:14681479
- Gsk3b: (TS28, western) PMID:12065620; (TS28, RT-PCR)
- Plp1: (TS22, RNA in situ) PMID:9373029; (TS22, RNA in situ) PMID:7869079; 2 more
- Onecut3: (TS22, RNA in situ) PMID:14681479
- Btf3l4: (TS22, RNA in situ) PMID:14681479
- Gas1: (TS22, RNA in situ) PMID:14681479
- Pdgfra: (TS22, RNA in situ) PMID:14681479; (TS21, RNA in situ) PMID:1322269; 1 more
- Hsd11b1: (TS22, RNA in situ) PMID:14681479
- Fgf18: (TS22, RNA in situ) PMID:16123981; (TS22, RNA in situ) PMID:14681479
- A630052C17Rik (RIKEN cDNA A630052C17 gene): (TS23, RNA in situ) PMID:21267068
- Cdk2: (TS22, RNA in situ) PMID:14681479
- Phox2b: (TS27, immunohistochemistry) PMID:9374403; (TS26, RNA in situ) PMID:21945624; 4 more
- Plxdc2: (TS23, knock-in reporter) PMID:17280871
- Rgs4: (TS28, RT-PCR)
- Fgfr3: (TS28, northern) PMID:8382556; (TS22, RNA in situ) PMID:14681479; 1 more
- Plxnb1: (TS22, RNA in situ) PMID:14681479
- Mrap: (TS28, RNA in situ) PMID:12036298; (TS24, RNA in situ) PMID:12036298
- Ndufa9: (TS22, RNA in situ) PMID:14681479
- Chkb: (TS22, RNA in situ) PMID:14681479
- Cdh5: (TS22, RNA in situ) PMID:14681479
- Mylip: (TS22, RNA in situ) PMID:14681479
- Prdx2: (TS22, RNA in situ) PMID:14681479
- Wls: (TS22, immunohistochemistry) PMID:20549736; (TS22, RNA in situ) PMID:20549736
- Creg2: (TS23, RNA in situ) PMID:21267068
- Lmo2: (TS28, northern) PMID:2034676; (TS22, RNA in situ) PMID:14681479
- Fads1: (TS22, RNA in situ) PMID:14681479
- St3gal1: (TS22, RNA in situ) PMID:14681479
- Mtmr6 (myotubularin related protein 6): (TS22, RNA in situ) PMID:14681479
- Kcnip4: (TS28, RT-PCR) PMID:16112838
- Slc39a12: (TS22, RNA in situ) PMID:14681479
- Rsph1: (TS22, RNA in situ) PMID:14681479
- Lhx5: (TS22, RNA in situ) PMID:17953485; (TS22, RNA in situ) PMID:14681479
- Abca1: (TS22, RNA in situ) PMID:14681479
- Slc22a4: (TS23, RNA in situ) PMID:21267068
- Me3: (TS22, RNA in situ) PMID:14681479
- Prkci: (TS24, RNA in situ) PMID:16931174; (TS22, RNA in situ) PMID:16931174; 1 more
- Slc38a1: (TS23, RNA in situ) PMID:21267068
- Grm8: (TS24, RNA in situ) PMID:7722646
- Grm3: (TS28, RT-PCR); (TS22, RNA in situ) PMID:17953485; 1 more
- Ntrk3 (neurotrophic tyrosine kinase, receptor, type 3): (TS28, RNA in situ) PMID:8223273; (TS21, RNA in situ) PMID:8223273; 3 more
- Prkacb: (TS22, RNA in situ) PMID:14681479
- Shc4 (SHC (Src homology 2 domain containing) family, member 4): (TS22, immunohistochemistry) PMID:21117147
- Fzd8: (TS28, RT-PCR)
- Tmem50b: (TS22, RNA in situ) PMID:14681479
- Bckdhb: (TS22, RNA in situ) PMID:14681479
- Notch2: (TS21, RNA in situ) PMID:15882997
- Lrp5: (TS22, RNA in situ) PMID:17953485; (TS22, RNA in situ) PMID:14681479
- Hes6: (TS22, RNA in situ) PMID:14681479
- Ptpru: (TS22, RNA in situ) PMID:14681479
- Kcnh2: (TS28, RNase protection) PMID:14643686; (TS21, RNA in situ) PMID:14643686
- Pcdh17: (TS22, RNA in situ) PMID:14681479
- Smpd4: (TS22, RNA in situ) PMID:14681479
- Cntnap5b: (TS23, RNA in situ) PMID:18949514
- Tgif2: (TS22, RNA in situ) PMID:14681479; (TS20, RNA in situ) PMID:15749073; 1 more
- Sdhc: (TS22, RNA in situ) PMID:14681479; (TS22, RNA in situ) PMID:17626619
- Atp5po: (TS22, RNA in situ) PMID:14681479
- Homer1: (TS22, RNA in situ) PMID:14681479
- Galk2: (TS22, RNA in situ) PMID:14681479
- Slc22a17: (TS22, RNA in situ) PMID:14681479
- Dhfr (dihydrofolate reductase): (TS22, RNA in situ) PMID:14681479
- Ascl1: (TS22, RNA in situ) PMID:14681479
- Syt3: (TS22, RNA in situ) PMID:14681479
- Sat1: (TS22, RNA in situ) PMID:14681479
- Nmt1: (TS28, knock-in reporter) PMID:15753093
- Slc18a1: (TS28, RT-PCR)
- Cpt1a: (TS22, RNA in situ) PMID:14681479
- Pip5k1c: (TS22, RNA in situ) PMID:14681479
- Ppox: (TS22, RNA in situ) PMID:14681479
- Mat1a (methionine adenosyltransferase 1A): (TS22, RNA in situ) PMID:14681479
- Zfp655: (TS22, RNA in situ) PMID:14681479
- Lmo4: (TS22, RNA in situ) PMID:10512198; (TS25, RNA in situ) PMID:10512198
- Btf3: (TS22, RNA in situ) PMID:14681479
- Psph: (TS22, RNA in situ) PMID:14681479
- Msto1: (TS22, RNA in situ) PMID:14681479
- Epha7: (TS25, RNA in situ) PMID:8750872; (TS21, RNA in situ) PMID:8750872; 1 more
- Stk25 (serine/threonine kinase 25 (yeast)): (TS22, RNA in situ) PMID:14681479
- Atp6v1g2: (TS22, RNA in situ) PMID:14681479
- Kdm1b (lysine (K)-specific demethylase 1B): (TS22, RNA in situ) PMID:14681479
- Mapk1: (TS22, RNA in situ) PMID:14681479
- Polr3k: (TS22, RNA in situ) PMID:14681479
- Shh: (TS22, RNA in situ) PMID:14681479
- Smpd2: (TS22, RNA in situ) PMID:14681479
- Lhcgr: (TS23, RNA in situ) PMID:21267068
- Slc6a1: (TS23, RNA in situ) PMID:21267068; (TS22, RNA in situ) PMID:17953485; 1 more
- Adamts4: (TS28, RT-PCR)
- Mgst1: (TS22, RNA in situ) PMID:14681479
- Gja1 (gap junction protein, alpha 1): (TS22, RNA in situ) PMID:14681479
- Phactr3 (phosphatase and actin regulator 3): (TS28, northern) PMID:16974080
- Olig2: (TS22, RNA in situ) PMID:10719889
- Tfap2e: (TS22, RNA in situ) PMID:15305293
- Pax3: (TS20, RNA in situ) PMID:2022185
- Slc6a9: (TS23, RNA in situ) PMID:21267068
- Boc: (TS22, RNA in situ) PMID:11891987; (TS21, RNA in situ) PMID:11891987; 4 more
- Gata2: (TS22, RNA in situ) PMID:14681479
- Phpt1: (TS22, RNA in situ) PMID:14681479
- Smim11: (TS22, RNA in situ) PMID:14681479
- Hoxa6: (TS20, RNA in situ) PMID:2889208; (TS23, RNA in situ) PMID:21267068
- Mapk15: (TS23, RNA in situ) PMID:21267068
- Hand1 (heart and neural crest derivatives expressed 1): (TS22, RNA in situ) PMID:14681479
- Pafah1b1: (TS22, RNA in situ) PMID:14681479
- Pfkfb4: (TS22, RNA in situ) PMID:14681479
- Acaca: (TS22, RNA in situ) PMID:14681479
- Cdh22: (TS28, northern) PMID:10398531
- Kif5a: (TS22, RNA in situ) PMID:14681479
- Zc2hc1a: (TS23, RNA in situ) PMID:21267068
- Fktn: (TS24, immunohistochemistry) PMID:15351499; (TS27, RNA in situ) PMID:12408965
- Npnt: (TS24, RNA in situ) PMID:11546798
- Skor1: (TS24, RNA in situ) PMID:17292623; (TS22, RNA in situ) PMID:17292623; 1 more
- Atp1a3: (TS24, RNA in situ) PMID:8203495; (TS22, RNA in situ) PMID:14681479
- Prkcz: (TS20, RNA in situ) PMID:16931174; (TS22, RNA in situ) PMID:14681479
- Kifc5b: (TS22, RNA in situ) PMID:14681479
- Plcd3: (TS22, RNA in situ) PMID:14681479
- Marcksl1: (TS22, RNA in situ) PMID:14681479
- Cnot6l: (TS28, western) PMID:21741365
- Reln (reelin): (TS28, RNA in situ) PMID:31521773; (TS22, RNA in situ) PMID:14681479; 1 more
- Slit2: (TS20, RNA in situ) PMID:10349621; (TS22, RNA in situ) PMID:14681479
- Map2k3: (TS22, RNA in situ) PMID:14681479
- Chrm4: (TS22, RNA in situ) PMID:14681479
- Mkrn1: (TS22, RNA in situ) PMID:10843807
- Nuf2: (TS22, RNA in situ) PMID:14681479
- Lrrtm3: (TS26, RT-PCR) PMID:17098871; (TS28, RT-PCR) PMID:17098871; 1 more
- Atp5pf: (TS22, RNA in situ) PMID:14681479
- Pigq: (TS22, RNA in situ) PMID:14681479
- Dennd6b: (TS23, RNA in situ) PMID:21267068
- Patz1: (TS22, RNA in situ) PMID:14681479
- Asl: (TS22, RNA in situ) PMID:14681479
- Cpe: (TS22, RNA in situ) PMID:14681479
- Pck2: (TS22, RNA in situ) PMID:14681479
- Haus6: (TS22, RNA in situ) PMID:14681479
- Ephb2: (TS22, RNA in situ) PMID:14681479
- Lmo1 (LIM domain only 1): (TS22, RNA in situ) PMID:14681479; (TS28, northern) PMID:2052354; 1 more
- Pip4k2a: (TS28, RNA in situ) PMID:15018809; (TS22, RNA in situ) PMID:14681479
- Gpr101: (TS22, RNA in situ) PMID:14681479
- Tmem176b: (TS22, RNA in situ) PMID:14681479
- Ppt1: (TS22, RNA in situ) PMID:14681479
- Foxd3: (TS22, RNA in situ) PMID:14681479
- Naa20: (TS26, immunohistochemistry) PMID:22101279; (TS22, immunohistochemistry) PMID:22101279
- Hap1: (TS22, RNA in situ) PMID:14681479
- Chaf1b: (TS22, RNA in situ) PMID:14681479
- Nmnat2: (TS22, RNA in situ) PMID:14681479; (TS23, RNA in situ) PMID:21267068
- Adgrb2: (TS28, RT-PCR)
- Qars1: (TS22, RNA in situ) PMID:14681479
- Chodl: (TS22, RNA in situ) PMID:14681479
- Pla2g5: (TS22, RNA in situ) PMID:14681479
- Ptges: (TS22, RNA in situ) PMID:14681479
- Flot1: (TS22, RNA in situ) PMID:14681479
- Aimp1: (TS23, RNA in situ) PMID:11232242; (TS25, RNA in situ) PMID:11232242
- Slc67a1: (TS22, RNA in situ) PMID:14681479
- Ogt: (TS22, RNA in situ) PMID:14681479
- Ak3: (TS22, RNA in situ) PMID:14681479
- Rimkla (ribosomal modification protein rimK-like family member A): (TS28, RNA in situ) PMID:21454531
- Oprm1: (TS21, RNA in situ) PMID:9502813; (TS23, RNA in situ) PMID:9502813; 1 more
- Cox6b1: (TS22, RNA in situ) PMID:14681479
- Crls1: (TS22, RNA in situ) PMID:14681479
- Fgf11: (TS22, RNA in situ) PMID:14681479
- Myb: (TS22, RNA in situ) PMID:14681479
- Cnot2: (TS28, western) PMID:21741365
- Spi1: (TS22, RNA in situ) PMID:14681479
- Hdac1: (TS21, immunohistochemistry) PMID:18651664
- Dscam: (TS22, RNA in situ) PMID:12051741; (TS20, RNA in situ) PMID:12435380; 1 more
- Rbfox1: (TS20, RNA in situ) PMID:21346316
- Phf2: (TS22, RNA in situ) PMID:14681479
- Bsg: (TS21, RNA in situ) PMID:9639355; (TS23, RNA in situ) PMID:9639355
- mt-Co3 (cytochrome c oxidase III, mitochondrial): (TS22, RNA in situ) PMID:14681479
- Cadps: (TS28, immunohistochemistry) PMID:16506193
- Trmt112: (TS21, RNA in situ) PMID:22685353
- Lhx2: (TS22, RNA in situ) PMID:14681479; (TS22, RNA in situ) PMID:17953485
- Acsl6: (TS22, RNA in situ) PMID:14681479
- Jund: (TS22, RNA in situ) PMID:14681479

Structure: medulla oblongata
Identifier: EMAPA:17550
Parent terms: part of hindbrain
Child terms with annotated genes: medulla oblongata floor plate (95); medulla oblongata lateral wall (1293); medulla oblongata roof (93); area postrema (11); cuneate nucleus (19); dorsal motor nucleus of vagus nerve (27); gigantocellular reticular nucleus (23); hypoglossal nucleus (26); lateral reticular nucleus (14); medial vestibular nucleus (14); nucleus ambiguus (10); raphe magnus nucleus (6); raphe pallidus nucleus (4); solitary tract nucleus (23); spinal vestibular nucleus (8); pyramidal decussation (2); magnocellular reticular nucleus (1)
